Organism: Canis lupus familiaris
Source: miRDB v6.0
Method: targets predicted by MirTarget, scored from 50 to 100; a score above 80 is most likely real

Predicted targets, score 80 to 90 (9):
- INPP5K (inositol polyphosphate-5-phosphatase K)
- JADE3 (jade family PHD finger 3)
- LOC102153214 (2'-5'-oligoadenylate synthase 3-like)
- NOCT (nocturnin)
- PARD3B (par-3 family cell polarity regulator beta)
- SH3PXD2B (SH3 and PX domains 2B)
- SHE (Src homology 2 domain containing E)
- TOB2 (transducer of ERBB2, 2)
- TRIM55 (tripartite motif containing 55)

Predicted targets, score 90 to 100 (2):
EHHADH, RAB10

Transcript models since retired from RefSeq, score 80 or more (20):
XM_014106504, XM_014110961, XM_014106503, XM_014106499, XM_848200, XM_005639794, XM_014111422, XM_005626478, XM_014109379, XM_014110962, XM_005617918, XM_003434766, XM_005634333, XM_005634334, XM_005618414, XM_014115135, XM_005631792, XM_005634332, XM_005635722, XM_005631791

microRNA: cfa-miR-378
